Organism: Xenopus tropicalis
Source: Alliance of Genome Resources disease annotations
Evidence codes: IEA electronic annotation

Associated genes (1):
- sugct (succinyl-CoA:glutarate-CoA transferase): implicated via orthology, IEA based on SUGCT (Hsa), Sugct (Mmu)

Disease: glutaric acidemia type 3
A peroxisomal disease characterized by isolated accumulation of glutaric acid in the absence of other clinical phenotype that has material basis in homozygous or compound heterozygous mutation in the SUGCT gene on chromosome 7p14.1.
Identifier: DOID:0112246
Synonyms: GA3; GA III; glutaric aciduria 3; Glutaric Aciduria III; glutaric aciduria type 3; Glutaryl-CoA Oxidase Deficiency
Parent terms: is a autosomal recessive disease; is a Glutaric Aciduria; is a peroxisomal disease
